Disease: chondrodysplasia with joint dislocations gPAPP type
Species: Homo sapiens
Database: Rat Genome Database disease ontology annotations
Description: An osteochondrodysplasia characterized by prenatal onset of disproportionate short stature, shortening of the limbs, joint hyperlaxity and/or dislocations, micrognathia, cleft palate, brachydactyly, short metacarpals, supernumerary carpal ossification centers and dysmorphic facial features that has material basis in homozygous or compound heterozygous mutation in the IMPAD1 gene on chromosome 8q12.
Identifier: DOID:0112224
Synonyms: BPNT2-RELATED CONDITION; GPAPP deficiency
Parent terms: is a autosomal recessive disease; is a osteochondrodysplasia; is a Joint Instability
Evidence codes: IAGP association of genotype and phenotype; ISS sequence or structural similarity

Genes annotated directly (1):
- BPNT2 (3'(2'), 5'-bisphosphate nucleotidase 2): IAGP from ClinVar; IAGP from OMIM; IAGP from ClinVar PMID:25741868; 2 more
